Phenotype: A1-7 lateral transverse muscle
Species: Drosophila melanogaster
Database: FlyBase phenotype annotations (phenotypic class, or the anatomical structure affected)
Description: Any lateral transverse muscle (FBbt:00058305) that is part of some anterior abdominal segment (FBbt:00052393).
Identifier: FBbt:00058452
Synonyms: A1-7 LT
Parent terms: is a lateral transverse muscle; is a A1-7 transverse muscle; is a SN innervated muscle of A1-7
Child terms with annotated genes: A1-7 lateral transverse muscle cell (18); A1-7 segment border muscle (6); A1-7 lateral transverse muscle 1 (6); A1-7 lateral transverse muscle 2 (6); A1-7 lateral transverse muscle 3 (6); A1-7 lateral transverse muscle 4 (4); abdominal 1 lateral transverse muscle (8); abdominal 2 lateral transverse muscle (10); abdominal 3 lateral transverse muscle (9); abdominal 4 lateral transverse muscle (9); abdominal 5 lateral transverse muscle (9); abdominal 6 lateral transverse muscle (9); abdominal 7 lateral transverse muscle (9)

Genes whose perturbation gives this phenotype (1):
- form3 (formin 3): form3<C265> (larval stage) PMID:40084430; form3<F958> (larval stage) PMID:40084430

Further genes annotated to more specific terms (18):
- Amph (Amphiphysin)
- ap (apterous)
- bocks (bocksbeutel)
- cdm (cadmus)
- Dr (Drop)
- drl (derailed)
- if (inflated)
- insc (inscuteable)
- klar (klarsicht)
- lms (lateral muscles scarcer)
- mir-92b (mir-92b stem loop)
- mys (myospheroid)
- numb (numb)
- org-1 (optomotor-blind-related-gene-1)
- pon (partner of numb)
- Poxm (Pox meso)
- Tig (Tiggrin)
- Ubx (Ultrabithorax)
